negative regulation of RNA catabolic process
Aspergillus nidulans FGSC A4, Gene Ontology annotations

Any process that stops, prevents or reduces the frequency, rate or extent of RNA catabolic process.

Identifier: GO:1902369
Synonyms: down regulation of RNA breakdown; down regulation of RNA catabolic process; down regulation of RNA catabolism; down regulation of RNA degradation; down-regulation of RNA breakdown; down-regulation of RNA catabolic process
Parent terms: is a negative regulation of catabolic process; is a negative regulation of RNA metabolic process
Regulates: negatively regulates RNA catabolic process
Child terms with annotated genes: RNA stabilization (3); negative regulation of mRNA catabolic process (4)
Aspect: biological process
Evidence codes: IBA biological aspect of ancestor

Genes annotated directly (1):
- ANIA_05456 (uncharacterized protein): involved in, IBA

Further genes annotated to more specific terms (4):
- ANIA_04546 (KH domain-containing protein)
- ANIA_06651 (putative mRNA-nucleus export ATPase (Elf1))
- ANIA_06695 (protein nmdA)
- atp25
